# ribonucleotide binding

Organism: Mus musculus
Source: Gene Ontology annotations
Aspect: molecular function
Further genes annotated only to more specific terms: 1566
Evidence codes: EXP inferred from experiment; IEA electronic annotation; ISO sequence orthology; ISS sequence or structural similarity

Binding to a ribonucleotide, any compound consisting of a ribonucleoside that is esterified with (ortho)phosphate or an oligophosphate at any hydroxyl group on the ribose moiety.

Genes annotated directly (2):
- Ar (androgen receptor): enables, ISO
- Prim1 (DNA primase, p49 subunit): enables, ISS; IEA; ISO

Complexes and other annotated entities (1):
- Vcp-Npl4-Ufd1 AAA ATPase complex: enables, EXP PMID:12847084

Identifier: GO:0032553
Parent terms: is a nucleotide binding; is a carbohydrate derivative binding
Child terms with annotated genes: FMN binding (15); purine ribonucleotide binding (1550); pyrimidine ribonucleotide binding (5)
